# male sex differentiation

Organism: Homo sapiens
Source: miEAA, miRPathDB GO Biological process mature

microRNAs (45):
hsa-miR-199a-5p hsa-miR-144-3p hsa-miR-200c-3p hsa-miR-222-3p hsa-miR-18a-5p hsa-miR-451a hsa-miR-200a-3p hsa-miR-221-3p hsa-miR-135a-5p hsa-miR-181a-5p hsa-miR-34a-5p hsa-miR-34a-3p hsa-miR-27a-3p hsa-miR-548z hsa-miR-143-3p hsa-miR-365a-3p hsa-miR-23b-3p hsa-miR-29b-3p hsa-miR-101-3p hsa-miR-155-5p hsa-miR-21-5p hsa-miR-135b-5p hsa-miR-22-3p hsa-miR-206 hsa-miR-140-5p
hsa-miR-548d-3p hsa-miR-218-5p hsa-miR-145-5p hsa-miR-548bb-3p hsa-miR-488-5p hsa-miR-548h-3p hsa-miR-23a-3p hsa-miR-146a-5p hsa-miR-224-5p hsa-miR-429 hsa-miR-205-5p hsa-miR-184 hsa-miR-126-3p hsa-miR-548ac hsa-miR-200b-3p hsa-miR-494-3p hsa-miR-182-5p hsa-miR-196b-5p hsa-miR-9-5p hsa-miR-214-3p
